Organism: Mus musculus
Source: miEAA, miRTarBase mature

microRNAs (5):
mmu-miR-129-5p, mmu-miR-150-5p, mmu-miR-3089-3p, mmu-miR-3105-3p, mmu-miR-5127

microRNA set: Sorcs3
